TYK2 (tyrosine kinase 2)
Homo sapiens, KEA3, prePPI library

Content: binding partners predicted by PrePPI

Interacting proteins (306):
IFNAR2, TCP1, AXIN1, MSN, CCNA2, NF2, ROS1, LPAR6, DDX5, MMS19, SOCS3, EP300, MAP3K10, INTS1, MIER2, JAKMIP1, PRKCZ, HCK, ABL1, DAPP1, MAP3K12, TXK, SLC2A1, EGFR, CDK2,
UHMK1, PTPN1, SIK3, RAF1, VTN, DDR1, MELK, BTK, DYRK1A, PRKCD, CSNK2A1, CCT8, TRAF4, RNF13, BAG2, MYO9B, AKT2, DNM2, SHMT2, KLF10, IKBKB, UBC, CLK1, CCT5, DMPK,
LRP8, SH3TC1, ARAF, MAP3K5, SYK, RAD23B, CLK4, IFNAR1, FGFR1, CLK3, CSK, INSRR, CCNE1, JAK2, FHL3, KDR, UBE2L6, YWHAE, PRKCQ, STAT2, HGS, MAP3K3, PTK2B, CDK5R1, GSK3B,
ERBB4, RUVBL2, NUDCD2, MINK1, INPP5D, ALK, TRIM28, GRK6, TRAF2, LNX1, PRMT5, RUVBL1, IRAK1, ITGB2, ALYREF, GRK5, PLAUR, GRK4, BLK, IRAK3, LRRK1, CCT3, INPPL1, RET, FLT4,
MAP3K1, PRKCE, PHKG2, ILK, SRMS, IRAK4, EPHB2, STK36, CCND1, CCNL2, STK11, FN1, LIMK1, CEP170B, MAST3, RAN, SH2D3A, RIN3, PKN1, SQSTM1, MAST4, DDR2, ACVRL1, RYK, NTRK1,
STAT1, CCT7, MOV10, WDR20, GAK, KDM6B, HSP90AA1, ELP2, CDK16, CD81, PDPK1, ACVR1B, ABI1, USP21, CCT6A, CCNF, ABI3, BCR, PIK3R1, STK40, TRIB3, FGFR2, MKNK2, FYN, CD74,
CDK3, FARP2, TNK1, LYN, MAP2K7, LATS1, PKN3, PINK1, ATM, CSNK1G2, TEC, UBE2F, CD4, LMTK2, TNFRSF14, SIVA1, IL13RA1, LRRK2, HDAC6, ROCK1, RPS6KA4, EFNB2, AXL, WIZ, ITK,
ADNP, GRB2, ELAVL1, SOCS1, SIAH2, RBCK1, CSNK1D, MAP4K1, PRKCH, EPHA3, CAMKK2, HNRNPH1, MAP3K11, SH2B2, EPHA2, EPHB1, MAP2K2, BRAF, HSP90AB1, MATK, PRKCA, NOTCH1, CCND3, SH3BP2, RACK1,
IRS1, TYK2, ERBB3, DBNL, MAPK7, GRK2, HNRNPK, GRAP2, MAP4K2, ZAP70, EPHA1, HSPB1, MAP3K20, CCT4, IRS2, MAST1, STAT5A, TUBA4A, KRT40, FGR, PDGFRB, CDK6, KIT, STK25, MAP3K14,
CSNK2A3, MAP3K6, CCT2, ISG15, XRCC5, LIMK2, TGFBR1, ROR2, FER, NXF1, STAM2, KHDRBS2, MERTK, LCK, VAV1, PTAFR, AKT1, MAP3K7, STAP2, JAK3, PTPRC, ITGA5, CDK9, TIE1, ULK3,
YWHAQ, RIN2, ZNF333, RPS6KA1, SRC, FRMD8, MAPKAPK3, IL6R, STK4, PTPN6, IL12RB1, CRKL, ULK1, FGFR3, MTOR, CSNK1E, RAD23A, TGFBR2, FES, PLCG2, COPS5, MAPKAPK2, GHR, TK1, TLN1,
RINL, EPHB4, PTK2, PTK6, RNF31, LRRC46, CBL, IL6ST, PIH1D1, EZR, FLT1, BMX, RPS6KB2, SH2D3C, JAK1, INSR, FGFR4, EIF2AK2, STAT3, ERBB2, ABL2, PDGFRA, YES1, RIN1, PRKACA,
CCNB1, CSF1R, KALRN, TNK2, HCLS1, PRKD2
